# NRL (neural retina leucine zipper)

Organism: Homo sapiens
Source: ChEA3 tissue library, osteoblast
Content: genes co-expressed with the factor in samples of this tissue

Co-expressed genes (300):
CD2BP2 SLC35A4 ZBTB42 RAB35 ARF1 CTU2 GPKOW VPS37B CCDC22 CHMP1A VPS4A CHMP6 PTPA KLHL25 CSK RHOG DCPS RP11-864I4.1 TMEM177 ATAD3A ARMC6 HGH1 DOLPP1 TMEM132D ZC3HC1
WDR4 ATP5MF-PTCD1 UBIAD1 PREB VARS1 HPDL MDH2 PCBP1 EEF2KMT NOC2L MAPKAPK2 KTI12 ZNF689 DHX37 ASCC2 EIF5A R3HDM4 CCDC86 KDM8 ZFPL1 IKBKG TMEM109 G6PD PSME3 ZBTB9
YJU2 CHTF8 IMP4 RP11-343C2.11 AKT1 SLC52A2 GRWD1 ACTR5 RRP9 DNAJC11 POLR3H CFL1 ADRB2 GMPPB B4GALT3 DPP3 AAR2 SH3GL1 LRRC59 NOL6 SEC13 FASTKD4 TWF2 SGTA RITA1
CNOT9 PES1 PRPF19 ST6GALNAC4 TRMT61A SF3B2 CPNE2 POLDIP2 SZRD1 CFAP144P2 APEX2 ALX1 FARSA AIMP2 PUF60 CAPN1 RASA3 RRAGA URM1 DUSP5 NELFB SMYD5 DDX54 IPO4 ARMC7
SLC5A6 SLC27A4 TAGLN2 BOP1 TALDO1 RAB5C MPV17L2 STRN4 LARS2 NCOA5 GCDH ETV2 PRXL2B PYCR3 NFYC RPUSD2 ARHGDIA CNDP2 DPH2 SNX12 CSTF2 FPGS SRM BYSL TUBA1C
FXR2 PTBP1 WDR46 CCAR2 RP4-539M6.19 NOC4L SHLD1 H3P6 ACTR1A IFRD2 PAQR4 TMEM201 AP1B1 EIF3B DUS2 SF3B4 ICAM3 GTF3C2 FADS2 PINX1 MARS2 DHX16 POLDIP3 NOP2 MYBBP1A
ACTG1 TUBB PSMD11 ZNF672 STIP1 IKBKE DDX49 MEPCE RHOC GSK3A TIMM22 MON1A MED22 C1orf74 NUP62 U2AF2 MYG1 PRPF4 RIC8A RALY GRB2 ZNF408 GTF2F1 EARS2 SPOUT1
IGKV1OR1-1 APEX1 INTS5 DDX28 KAT5 SNX17 EHD1 NUBP1 ATIC PSMC1P1 ARPC4 NLE1 UBL4A TUBB6 ZSCAN12P1 SLC43A3 PGD ALG1 MED27 HSPBP1 DHCR24 SLC35A2 CLUH AGAP2 HNRNPAB
ADRM1 VCP MPDU1 RBM42 ZCCHC12 SPINDOC TMEM164 DDX56 BAP1 ZDHHC18 TOE1 PEMT NSFL1C OGDH AP2M1 NME1-NME2 EIF4A3 PHF23 DKC1 GMEB2 ACO2 ALKBH2 MUL1 SAE1 TATDN2
C17orf100 EFTUD2 ARPIN-AP3S2 ABT1 YKT6 RP11-863K10.4 INTS14 APH1A TOMM40L PHLDA2 BRPF1 PTDSS1 YIF1A PFN1 LRWD1 SMARCB1 RPUSD1 IL4R SPATA2L NOB1 CHST10 NUP188 SCYL1 RELA SSR2
EFNB3 TTLL12 CTD-2616J11.11 PANK4 CCDC137 CLP1 CDPF1 EDC3 DLST RBM14 PRMT5 HM13 YRDC MSTO1 RP11-1198D22.1 MCRS1 KATNB1 ATG101 PDCD2L CENPBD1P CCDC134 ARSI RIOX1 ACD NMT1
TPI1P2 GTF2H4 RUNX3 SRP68 SNAPC2 DOLK COPZ1 CITED1 MAD1L1 UNC45A GTPBP6 PDCD11 PATZ1 SLC35B1 THOP1 PPP5C ELAVL1 PGAM5 DARS2 DNAJB12 CCDC97 FAM222A SCAMP2 TBL3 KRT8P14
